# GMP kinase activity

Organism: Gallus gallus
Source: Gene Ontology annotations
Aspect: molecular function
Evidence codes: IBA biological aspect of ancestor; IEA electronic annotation

Catalysis of the reaction: ATP + GMP = ADP + GDP.

Genes annotated directly (1):
- A0A8V1ACL2: enables, IBA; IEA

Identifier: GO:0004385
Parent terms: is a nucleoside monophosphate kinase activity
